# T cell homeostasis (GO:0043029)

Organism: Rattus norvegicus
Source: miEAA, GO Annotations indirect mature

microRNAs (8):
rno-miR-1-3p, rno-miR-15b-5p, rno-miR-16-5p, rno-miR-221-3p, rno-miR-222-3p, rno-miR-24-3p, rno-miR-34a-5p, rno-miR-499-5p
